Organism: Homo sapiens
Source: miEAA, NPInter precursor

microRNAs (1):
hsa-mir-26a-1

microRNA set: HIST4H4
